centrosomal corona (GO:0031592)
Homo sapiens, miEAA, GO Annotations indirect mature

microRNAs (63):
hsa-miR-4766-3p, hsa-miR-4693-5p, hsa-miR-892c-3p, hsa-miR-3613-3p, hsa-miR-16-5p, hsa-miR-6852-5p, hsa-miR-7851-3p, hsa-miR-5003-5p, hsa-miR-8072, hsa-miR-548as-3p, hsa-miR-6722-3p, hsa-miR-8485, hsa-miR-1205, hsa-miR-6836-5p, hsa-miR-1283, hsa-miR-6769a-5p, hsa-miR-1909-3p, hsa-miR-3960, hsa-miR-4739, hsa-miR-548z, hsa-miR-6835-5p, hsa-miR-4756-5p, hsa-miR-7110-5p, hsa-miR-383-3p, hsa-miR-92a-2-5p,
hsa-miR-3119, hsa-miR-504-5p, hsa-miR-6809-5p, hsa-miR-4270, hsa-miR-4769-5p, hsa-miR-21-3p, hsa-miR-6751-5p, hsa-miR-490-3p, hsa-miR-637, hsa-miR-5089-5p, hsa-miR-6752-5p, hsa-miR-4441, hsa-miR-654-5p, hsa-miR-6838-3p, hsa-miR-6754-5p, hsa-miR-548bb-3p, hsa-miR-548ac, hsa-miR-548d-3p, hsa-miR-541-3p, hsa-miR-6507-3p, hsa-miR-6803-5p, hsa-miR-6871-3p, hsa-miR-3620-3p, hsa-miR-4708-3p, hsa-miR-122b-3p,
hsa-miR-6132, hsa-miR-4467, hsa-miR-4456, hsa-miR-4676-3p, hsa-miR-3065-3p, hsa-miR-4320, hsa-miR-6842-5p, hsa-miR-548p, hsa-miR-4654, hsa-miR-1321, hsa-miR-452-5p, hsa-miR-6769b-5p, hsa-miR-548h-3p
